Gene list: Transcription elongation factor A, SII-related
Species: Homo sapiens
Database: Harmonizome dataset InterPro Predicted Protein Domain Annotations
Link: https://www.ebi.ac.uk/interpro/entry/IPR010370
Set type: protein domain
Association: protein-protein domain associations by sequence similarity to domain signatures
Measurement: association by computational motif search

Genes (8):
- TCEAL4 (transcription elongation factor A like 4)
- TCEAL3 (transcription elongation factor A like 3)
- TCEAL1 (transcription elongation factor A like 1)
- TCEAL2 (transcription elongation factor A like 2)
- TCEAL5 (transcription elongation factor A like 5)
- TCEAL8 (transcription elongation factor A like 8)
- TCEAL9 (transcription elongation factor A like 9)
- TCEAL7 (transcription elongation factor A like 7)
